Decreased Pulmonary Ventilation MP:0005576
Mus musculus, Enrichr library MGI Mammalian Phenotype Level 4 2024

Set type: genes associated with a phenotype
Resource: http://www.informatics.jax.org/

Genes (35):
- Phox2b (paired-like homeobox 2b)
- Gpr4 (G protein-coupled receptor 4)
- Pfn4 (profilin family, member 4)
- Cdh26 (cadherin-like 26)
- Klk4 (kallikrein related-peptidase 4 (prostase, enamel matrix, prostate))
- Syt17 (synaptotagmin XVII)
- P2rx2 (purinergic receptor P2X, ligand-gated ion channel, 2)
- Thpo (thrombopoietin)
- Aldoc (aldolase C, fructose-bisphosphate)
- Ighmbp2 (immunoglobulin mu DNA binding protein 2)
- Taar6 (trace amine-associated receptor 6)
- Eps8l1 (EPS8 signaling adaptor L1)
- Gpsm1 (G-protein signalling modulator 1 (AGS3-like, C. elegans))
- Drd2 (dopamine receptor D2)
- Nmral1 (NmrA-like family domain containing 1)
- Pnck (pregnancy upregulated non-ubiquitously expressed CaM kinase)
- Catsper3 (cation channel, sperm associated 3)
- Casp4 (caspase 4, apoptosis-related cysteine peptidase)
- Nadsyn1 (NAD synthetase 1)
- Arap1 (ArfGAP with RhoGAP domain, ankyrin repeat and PH domain 1)
- Muc5b (mucin 5, subtype B, tracheobronchial)
- Lepr (leptin receptor)
- Parp12 (poly (ADP-ribose) polymerase family, member 12)
- Phpt1 (phosphohistidine phosphatase 1)
- Hbb (hemoglobin beta chain complex)
- Plcb2 (phospholipase C, beta 2)
- Gpank1 (G patch domain and ankyrin repeats 1)
- Mir34a (microRNA 34a)
- Spata6 (spermatogenesis associated 6)
- Pkdcc (protein kinase domain containing, cytoplasmic)
- Adipoq (adiponectin, C1Q and collagen domain containing)
- Kcnj3 (potassium inwardly-rectifying channel, subfamily J, member 3)
- Ache (acetylcholinesterase)
- Dusp13b (dual specificity phosphatase 13B)
- Trappc2 (trafficking protein particle complex 2)
